Organism: Mus musculus (genes given as human orthologs)
Source: Harmonizome dataset MPO Gene-Phenotype Associations
Set type: phenotype
Association: gene-phenotype associations from phenotyping studies of knockout mice
Measurement: association by various assays depending on phenotype

Genes (10):
TP53, WWOX, MAD1L1, WIF1, PRKAR1A, PRDX1, MSH2, NF2, CDKN2A, SAV1

Set: increased osteosarcoma incidence
Link: http://www.informatics.jax.org/searches/Phat.cgi?id=MP:0003789
